Set: PMC10363146-41598 2023 38681 MOESM1 ESM.pdf-348-YY1 YY1
Species: Homo sapiens
Database: Enrichr library Rummagene transcription factors
Study: PMC10363146
Set type: gene sets mined from supplementary tables of open-access papers
Resource: https://rummagene.com/

Genes (23):
EBAG9, ECD, EIF1, ELK3, FREY1, IL1B, ING1, NOCT, OR56B4, PRXL2C, RPS6KB1, S1PR1, SH3BP5, SLC2A14, SLC2A3, TBCCD1, TEX10, TMEM50B, TRIB1, TXNDC16, WEE1, ZBTB11, ZFP36
